GO term: positive regulation of B cell apoptotic process
Species: Rattus norvegicus
Database: Gene Ontology annotations
Description: Any process that activates or increases the frequency, rate, or extent of B cell apoptotic process.
Identifier: GO:0002904
Synonyms: up regulation of B cell apoptosis; up-regulation of B cell apoptosis; upregulation of B cell apoptosis
Parent terms: is a regulation of B cell apoptotic process; is a positive regulation of lymphocyte apoptotic process
Regulates: positively regulates B cell apoptotic process
Aspect: biological process
Evidence codes: ISO sequence orthology; ISS sequence or structural similarity

Genes annotated directly (1):
- Il10 (interleukin 10): acts upstream of or within, ISO | involved in, ISS

Genes annotated directly: acts upstream of or within, ISO (4):
- Bax (BCL2 associated X, apoptosis regulator)
- Cd24 (CD24 molecule)
- Fnip1 (folliculin interacting protein 1)
- Myc (MYC proto-oncogene, bHLH transcription factor)
